Organism: Bos taurus
Source: Gene Ontology annotations
Aspect: biological process
Evidence codes: IEA electronic annotation

Genes annotated directly (1):
- STK10 (serine/threonine kinase 10): involved in, IEA

Further genes annotated to more specific terms (1):
- MSN (moesin)

GO term: lymphocyte aggregation
The adhesion of one lymphocyte to one or more other lymphocytes via adhesion molecules.
Identifier: GO:0071593
Parent terms: is a leukocyte aggregation
Child terms with annotated genes: T cell aggregation (1)
